glucosidase activity (GO:0015926)
Caenorhabditis elegans, WormEnrichr library GO Molecular Function AutoRIF Predicted zscore

Set type: genes predicted for the term from their co-expression with genes already linked to it

Genes (200):
T12D8.9, hrg-11.3, ifo-1, C44H9.5, ttr-46, math-3, R11F4.1, Y71G10AR.4, pmp-4, adah-1, T02C5.1, gon-1, ceh-18, ace-2, math-26, dapk-1, Y51A2D.13, asm-2, scav-1, fat-6, F25E5.8, idhg-2, F35C8.5, ptr-21, pmt-1,
plc-2, C08F11.13, Y32F6A.4, hir-1, K02F3.2, hmit-1.3, nhr-5, itx-1, ifb-1, F42G2.2, nep-2, dec-7, tbc-14, aagr-1, crim-1, F32B5.6, tyr-4, C49A9.6, pcp-3, gpd-3, C27H5.2, bgal-2, gon-2, cyp-33C7, snf-3,
ptr-8, drh-2, F41C3.2, nkb-3, T21C9.6, dct-6, cpz-2, hpo-34, pcp-1, kcc-1, mak-1, egl-8, srlf-32, mrp-1, F56F10.1, klf-1, gta-1, pho-11, kcc-2, hpd-1, Y102A11A.3, F47G3.1, kola-5, tyr-6, K02D10.1,
nhr-130, ZK121.2, cah-3, sulp-7, cnnm-2, ncr-1, csq-1, fut-1, lys-8, azin-1, ZK1290.13, F55H12.3, K03A11.5, Y43C5A.2, asp-5, wdr-62, pod-2, itr-1, gba-1, tps-2, ets-4, sma-10, del-6, gtl-1, T19D12.2,
tep-1, H10D12.2, cest-32, ges-1, T28F3.8, tax-6, nhx-8, Y105C5A.24, nhr-27, Y70G10A.3, ptr-13, kola-2, ipgm-1, cest-26, mop-25.1, tmem-135, vha-6, spl-3, str-176, irg-7, F56D5.6, unk-1, plc-1, exc-15, T19D12.6,
tre-4, Y32F6B.1, glt-1, klp-4, cpna-1, trak-1, acy-3, camt-1, pbo-4, C34F6.10, C18B2.5, R07E3.1, acy-4, acl-7, B0303.11, tps-1, bar-1, tre-3, hum-8, clec-84, ppm-2, F46G10.2, fshr-1, K11D9.3, adt-2,
ifb-2, Y54F10AM.8, Y49E10.16, alh-3, F46H5.7, C05D2.8, Y7A5A.1, F28C1.3, rskn-2, prk-1, C52E2.5, fard-1, M04C3.1, egl-44, zipt-2.1, fbl-1, ampd-1, gei-1, pes-7, hif-1, zmp-4, hpo-15, kqt-2, abt-4, T01E8.1,
catp-7, gcy-28, pgp-3, nrfl-1, Y47G6A.5, tdo-2, smp-2, pde-6, saeg-1, inx-16, ptr-24, ipla-7, pgp-11, R10E8.6, dlk-1, T10B5.7, lfe-2, gcp-2.1, R09H10.5, pfas-1, bcat-1, K07E3.4, dhs-3, F26A3.4, nep-17
